decreased mature b cell number
Mus musculus (genes given as human orthologs), Harmonizome dataset MPO Gene-Phenotype Associations

reduced number of the mature form of B cells, a type of lymphocyte whose defining characteristic is the expression of an immunoglobulin complex (Mammalian Phenotype Ontology, MP_0008211)

Link: http://www.informatics.jax.org/searches/Phat.cgi?id=MP:0008211
Set type: phenotype
Association: gene-phenotype associations from phenotyping studies of knockout mice
Measurement: association by various assays depending on phenotype

Genes (174):
LTA, IKZF3, FCMR, KLHL6, CD81, NEDD9, SIAE, IRF2, IL6ST, TNFSF13B, LTB, BACH2, SASH3, MYB, XRCC6, PBX1, IGHM, MCF2L, TNF, CD72, PRDM1, RELA, DTX1, AFF1, IRF8,
RAG2, HAX1, MIR150, POU2F2, DLL1, KPTN, TLR8, SH2D3C, IL7R, CARD11, MADCAM1, PLCG2, SYK, BAD, TNFSF11, CD84, SH2D1A, VAV2, BLNK, MALT1, ETS1, FAS, BST1, EWSR1, PGM3,
MAML1, PRKCB, IGKC, AKAP9, EEF1A2, SFN, THEMIS, DOCK8, DCLRE1C, ABL1, PDCD1, CD79A, MYSM1, PAX5, CR2, CDH17, IKZF1, SPNS2, PARP14, CD5, CD274, PTPN6, BCL6, APOE, STK4,
BATF, RIC1, GIMAP1-GIMAP5, NBN, WAS, NFKBID, IL2RG, NOTCH2, PIK3CD, NPY1R, PTPRC, BCL2, IL5RA, ATP11C, ST6GAL1, ICOS, ZBTB1, DAPP1, TNFRSF11A, DLK1, PNP, SYTL1, PIK3AP1, FLI1, RRAS2,
GALNT1, CCDC171, GPR183, IGHG1, CD79B, ZC3HC1, MTOR, BCL10, PRKDC, AIRE, LYN, MSH2, CYLD, TP53BP1, NCKAP1L, SIGLEC1, CTCF, CD22, ARID3A, SPI1, PFDN1, ARHGEF1, CD40, TNFRSF13C, TNFSF15,
CD4, MSI2, MS4A1, EBF1, FOXP1, IRF4, BTK, MYT1L, FNIP1, NFKBIA, LTBR, PTPN22, IFNB1, UNC93B1, ACKR3, NFKB2, MIR210, DOCK2, CLK1, CD19, POU2AF1, RGS1, MIR155, SH3BP2, JCHAIN,
BIRC3, TLR7, TNFRSF17, GIT2, ESR1, FLT3, TRAF3, RAG1, ARHGEF6, NKX2-3, BCL3, PTPN2, VAV1, ZEB1, SPPL2A, NFKB1, PLCL2, COMMD3-BMI1, JAK3, BMAL1, IL21, SEMA4D, PIK3R1, PARVB
